# CLAVULANIC ACID

Organism: Homo sapiens
Source: DGIdb

Targets (9):
- FOLH1 (folate hydrolase 1): TdgClinicalTrial
- HLA-A (major histocompatibility complex, class I, A): PharmGKB
- HLA-B (major histocompatibility complex, class I, B): PharmGKB
- HLA-C (major histocompatibility complex, class I, C): PharmGKB
- HLA-DQB1 (major histocompatibility complex, class II, DQ beta 1): PharmGKB
- HLA-DRA (major histocompatibility complex, class II, DR alpha): PharmGKB
- HLA-DRB1 (major histocompatibility complex, class II, DR beta 1): PharmGKB
- HLA-DRB5 (major histocompatibility complex, class II, DR beta 5): PharmGKB
- PTPN22 (protein tyrosine phosphatase non-receptor type 22): PharmGKB
